Organism: Homo sapiens
Source: Harmonizome dataset DISEASES Text-mining Gene-Disease Association Evidence Scores
Set type: disease
Association: gene-disease associations from automated text-mining of biomedical literature
Measurement: association by text-mining

Genes (442):
TCN2, APOL1, TBPL1, CTSL, CD4, NDUFA5, ODC1, GSR, SRM, LY6E, AMD1, FDPS, IFNG, TNF, CYP51A1, GALP, DECR1, SGO1, FDFT1, HPR, PAPOLB, LAP3, CPZ, CTSB, SQLE,
DHODH, DNAH10, CCL5, CHN2, TWF1, DHFR, ADSL, CALR, ENTPD8, IL10, ENTPD3, CCL3, GAPDH, ADK, PREP, CD200R1L, CCR5, CUX2, TBCCD1, FYTTD1, A2M, TPTE, HCFC2, CST4, TENT2,
TBR1, MCM8, FN1, IL2, TIMM50, TMEM165, RBKS, CD79A, LMLN, GALE, TLR2, GNPNAT1, CD69, CTSS, GJA1, NID1, SNORA29, MARS1, PIGB, FOXP3, CCL2, SYT7, NTSR1, ALB, TACSTD2,
HP, CAT, HLA-DMA, FCN2, PRF1, BACE1, CD1D, SRRM1, FARSB, NMT1, PIGL, PRAC1, HSP90AA1, TF, ADAT1, GZMA, AOX1, TMSB10, TIRAP, POLI, ZRANB2, ACSS2, LAMC1, COX6CP4, RAB5A,
NPPB, INPP1, EDN1, MASP2, ARHGAP15, DNAJB1, IL1A, MARCHF1, SENP3, CD19, HLA-B, IL2RA, KNG1, TIMELESS, CPB1, CXCL10, ICAM1, TAC1, SLC2A4RG, KLHL27, MBL2, FARS2, UGGT1, ATP13A1, ADA,
ENTPD1, VIP, SIRT5, CD80, LAMP1, POR, CD86, TFRC, PFKFB1, IL1B, AFM, VCAM1, LGALS3, PNMA6A, TGFB1, IL6, GAPDHS, EARS2, NPS, LGALS13, NOS2, G6PD, NTM, FBF1, CPM,
SARS1, CXCL13, CCL4, ZNF347, ELAVL3, RAB32, TAT, SENP6, SOCS2, PIGT, LGALS7, PTAFR, APOA1, CHM, ADRB1, MAT2A, NPPA, COG8, GALC, IL4, DGKQ, NPPC, KRT18, PGD, FBXO17,
VARS1, CD40, APEH, MYD88, MPO, DOHH, NOD1, CD5, CTRL, PGM2, ATG12, THY1, NME1-NME2, CPA6, SERPINA4, CTLA4, CCNI, SEC23A, CARD17P, PTPN12, AHSA1, CTPS1, SERPINB6, RARS2, PTPRD,
INTU, CMIP, ADGRL1, CD40LG, GLB1, SPAG6, EEA1, DGKA, CXCL9, PDCL2, TMPRSS11D, TICAM1, SIRT2, CHRM2, PDE4A, CAD, ACE, MYL2, SLC25A27, SSNA1, STRC, STRCP1, PAOX, MAT1A, TBX21,
CXCR3, MDH1, NME2, CDC6, DOCK3, MAPK1, ARHGEF19, VAMP1, CATSPER1, DOCK4, NFKBIL1, MGAM, ATG5, CCR1, GTSE1, CLPB, NAGPA, ME1, SNAP91, VPS72, FASLG, PI3, TRPM5, DNAH8, GNPDA1,
SUCLG2, CNGB1, CIRBP, CHAT, TSPO, CC2D2A, NLN, DUS2, MUC5B, SLC18A3, SHMT1, PNPO, BDKRB2, VCL, TACR1, CLDN2, NT5E, ALPP, PFKM, SEC63, F2, CD200, GSTA3, GSTA2, PTPN11,
ARL6IP5, GSTA4, LARS1, PZP, GSTA1, GAST, RAG2, GPI, STAT3, POMC, ALPG, ALPL, RBBP9, FBXO2, DHRS2, CRP, SAA4, PLA2G1B, CD44, MKS1, ATF5, CCR7, CLEC11A, GPR135, GSS,
ACHE, SELE, IFNGR1, ASIC2, ANTXR2, PEX14, SRCIN1, NGF, NARS1, SLC25A3, C1R, GPX5, FOSL1, PTMS, PGF, CDCP1, GPX4, OAZ1, EDNRA, RAE1, MMP9, SMS, TENT4A, USP18, TLR9,
PPBP, MMP2, C2, TRH, ENTPD2, TBXAS1, GPX1, ATP5PO, UGP2, PCK2, FHIT, IDO1, SLC29A3, NDUFB11, VRK1, LDLR, DNAI1, FOS, MRC1, SPAG7, PSTK, CPB2, PKD2L1, KMO, SHMT2,
EIF2AK4, AANAT, DNAH9, CD244, UTS2R, ARL6, SLC46A1, OFD1, TST, SCD, SET, GTF2B, GLRX, MYH9, CD200R1, RETNLB, SATB2, ABAT, IFNAR1, AARS1, UPP1, TINF2, SLC67A1, PPP5C, HVCN1,
DDAH1, ACTA2, STK38, MT3, APOBEC3G, SLC19A2, DHPS, TNFRSF13C, PTGDS, OR10A4, ABCC3, GFER, TARS1, SIRT4, IGHV1-2, DNM2, SIRT7, MAN2B1, THOP1, DSG1, DAXX, CSTB, SH3BP5, NSF, EOMES,
METTL13, AHCY, PARG, SOCS5, COA8, ACP2, SCN3A, AKT1, ITGA2, NFIC, HLA-A, IL17C, IVD, QPCT, HK1, NFIX, MIR133B, HES5, NELFCD, NCOA3, RPIA, TNNT2, ACTC1, CA1, PDE5A,
SLC29A2, SERPINE2, PHF12, P4HTM, BTK, SIRT6, SGPL1, TLR1, MTAP, WARS1, ANK2, RNH1, FST, HMGCR, ATP2C1, CALB2, TK1

Gene set: trypanosomiasis
A parasitic protozoa infectious disease that involves infection caused by parasitic protozoan of the genus Trypanosoma in animals and humans. (Human Disease Ontology, DOID_10113)
